# VAX2 (ventral anterior homeobox 2)

Organism: Homo sapiens
Source: ChEA3 tissue library, lymphatic
Content: genes co-expressed with the factor in samples of this tissue

Co-expressed genes (300):
TMEM92, CKMT1B, CYP21A2, RHOD, PCSK9, FN3K, TRIM31, PRODH, PCBD1, ASPHD1, DUSP23, SYT7, AVPI1, NECAB2, UNC93A, FA2H, RP11-350E12.4, SLC13A2, BCL2L10, RP11-248B24.5, CKMT1A, CAMK2N2, TLE6, AC007325.2, CRYAA,
SULT4A1, IGFBP1, KRT87P, UROC1, TRMT112P4, CH507-152C13.3, HSF2BP, CYP19A1, SLC22A31, PAX2, PRAMEF4, DUSP9, APOC2, ZNF579, SLC26A3, SLC67A1-AS, CYP11A1, BPIFA2, ONECUT1, MRPL42P4, NAGS, MASP2, MOS, ACNATP, DNM1,
CTH, LCN12, SERINC2, CLCNKA, GOLT1A, CPTP, ABCC6P1, TESC, AGPAT2, CHI3L1, UPP2, EFNA1, SDSL, OGDHL, FGF21, ITLN2, CES1P1, SLC13A5, CYP2B6, IL17D, RP11-302F12.1, PLIN5, PRAMEF10, CBLN1, C9orf50,
GHRH, ANGPTL4, PPARGC1A, SLC15A5, DACT2, SDS, CFAP90, ERICH5, PLPPR1, RTL8C, GHRHR, CDA, GLDN, CHCHD10, MLPH, SLC22A17, CH507-42P11.2, RIDA, GOT1, PRAMEF33, SHROOM1, OR10J6P, ASS1, VN1R48P, PNKD,
MTND5P18, GLS2, RP5-966M1.6, SALL1, CCDC9B, BX842568.1, NRBP2, EFNA2, CDC42EP1, LOC102724560, HAL, SDC4, CTB-50L17.14, TGFBR3L, HKDC1, SLC13A3, SLC12A7, IL20, FBXO27, ITIH3, MST1L, BANF2, IL25, NR2F6, DGCR6,
GPT, GTF2IRD1, FBXO17, FAM20C, CREB3L3, ALDH1L1, DHODH, KLHDC7A, LTBR, GUCA2B, ASPG, SLC2A9, COX5BP2, KNDC1, HSPB6, FNDC4, SLC12A1, STARD10, FAHD2A, RP11-400G3.5, VWA1, PRKACA, LRRC73, SLC2A10, CEBPA,
GCSH, REEP6, RTL8A, RIPPLY1, SAA2, ACSF2, CRIP3, CEBPB, MROH6, CPLX1, LRRC10B, CHRD, URB1, RP1-81D8.4, MRPL41, NECAB3, ABHD12, MCRIP2, CFHR2, GCKR, LDHD, XXBAC-B444P24.10, TBC1D3, IGFBP4, GS1-21A4.2,
RAB40B, RAB17, AGXT, CIMIP2C, UBALD1, MTARC2, CPN2, HDHD3, IP6K3, PXMP2, PRDX6, CATIP, PCK1, TRIM50, SAA1, USP35, C4B_2, MUC13, SLC17A9, FAM20A, PRAP1, KRT7, TCEA3, ORM2, ASL,
C3P1, NR1H4, BAIAP2L1, SLC27A4, MVK, FXYD2, ITIH4, MST1, WDR13, INHA, HOGA1, CD14, CYP2A6, GPX3, SIGMAR1, SS18L1, GREM2, TCEA2, HGD, ACY1, SLC33A2, KLHL25, ECHDC2, RTKN, EPS8L2,
APMAP, GJB1, FBP1, MYH14, SCAMP4, SCTR, NAT8, DHRS11, KAAG1, SLC38A8, POR, ALPK3, CTSA, RPSAP70, ASS1P7, GRB14, LRG1, C8G, CHAD, ENDOG, RAB5IF, MSRB1, PLA2G2A, CES1, FAM167B,
NNMT, SDCBP2, PC, WI2-2373I1.1, C4BPB, TMEM176A, MAT1A, SLC16A14, IER5L, APOC1, NRTN, BAAT, MOCS1, ATOH7, MAST2, KRTAP5-6, CBS, CYP4F3, MOGAT1, RP11-336N8.2, GPT2, ABCC6, MFSD2A, MTCO1P39, RGN,
ZNF511-PRAP1, C1QTNF12, LPIN3, MAP1LC3A, SLC43A1, DEFB1, ECI1, HPR, AMDHD1, PDXK, NOL3, ORM1, TRIM8, MBL2, CHPF, CDIPT, DNER, HSD11B1, TMEM198, ADSS1, GRAMD4, DEPDC7, AC005077.14, RBP1, SERPINF2
